DKK1 (Homo sapiens): relations recorded in curated interaction databases

DKK1 interacts with AMZ2 (BioGRID) [PMID 26186194]; CKAP4 (BioGRID) [PMID 27322059]; CORO1A (IntAct/BioGRID) [PMID 17353931]; CTNNB1 (IntAct/BioGRID) [PMID 25241761]; DPP4 (IntAct/BioGRID) [PMID 21988832]; FBLN1 (BioGRID) [PMID 26186194]; HDLBP (BioGRID) [PMID 36244648]; KREMEN1 (IntAct/DIP) [PMID 17804805, 27524201]; KREMEN2 (BioGRID) [PMID 33961781]; KRTAP10-1 (IntAct/BioGRID) [PMID 25416956, 31515488]; LRP5 (IntAct/BioGRID/HPRD) [PMID 11448771, 11516963, 15035989, 26186194, 28514442, 33961781]; LRP6 (IntAct/DIP/BioGRID/HPRD) [PMID 11357136, 11448771, 15035989, 19339249, 20093360, 21944579 and 6 more]; MDFI (IntAct/BioGRID/HPRD) [PMID 16189514, 19060904, 31515488]; MYC (BIND) [PMID 12808131]; PITRM1 (BioGRID) [PMID 33961781]; POTEI (IntAct/BioGRID) [PMID 26186194, 28514442, 33961781]; PSMD13 (BioGRID) [PMID 26186194]; PSMD6 (IntAct/BioGRID) [PMID 26186194, 28514442]; RAF1 (BioGRID) [PMID 36244648]; RBM45 (IntAct/BioGRID) [PMID 26186194, 28514442, 33961781]; RC3H1 (BioGRID) [PMID 31451648]; SLC2A6 (HPRD) [PMID 12050670]; SMAD9 (BIND/IntAct/BioGRID/HPRD) [PMID 15231748]; TK2 (IntAct/BioGRID) [PMID 26186194, 28514442, 33961781]; ZRANB1 (BioGRID) [PMID 35944360].
DKK1 is in a complex with KREMEN1 (CORUM) [PMID 27524201]; LRP6 (CORUM) [PMID 27524201].